# cardiac muscle cell apoptotic process (GO:0010659)

Organism: Mus musculus
Source: miEAA, GO Annotations indirect mature

microRNAs (32):
- mmu-miR-3072-3p
- mmu-miR-3089-5p
- mmu-miR-3105-5p
- mmu-miR-298-5p
- mmu-miR-674-5p
- mmu-miR-335-5p
- mmu-miR-210-5p
- mmu-miR-149-5p
- mmu-miR-1a-3p
- mmu-miR-712-5p
- mmu-miR-7b-5p
- mmu-miR-138-5p
- mmu-miR-3473d
- mmu-miR-335-3p
- mmu-miR-221-3p
- mmu-miR-5135
- mmu-miR-1195
- mmu-miR-324-3p
- mmu-miR-139-5p
- mmu-miR-466o-3p
- mmu-miR-759
- mmu-miR-876-5p
- mmu-miR-23a-3p
- mmu-miR-466m-3p
- mmu-miR-3082-5p
- mmu-miR-709
- mmu-miR-24-3p
- mmu-miR-363-5p
- mmu-miR-343
- mmu-miR-384-3p
- mmu-miR-1199-5p
- mmu-miR-425-5p
